Organism: Homo sapiens
Source: Harmonizome
Statements describing functions of genes distilled from biomedical publications

## sec16
Genes: SEC16A, SEC16B

## truncal
Genes: ICAM1, IL1RN, SRY, TNF, TNFRSF11B

## sox2associated
Genes: MSI2, SOX2, USP9X

## p402
Genes: HIF1A, IL12B

## cranialis
Genes: ADAM28, BMP1, LOXL2

## pbcs
Genes: BRCA1, CYP1A1

## mir50093p
Genes: MIR5000, MIR5009, MIR552

## morf4
Genes: KAT6B, MORF4, MORF4L1

## serine330
Genes: ARHGEF1, NDRG1

## phototoxic
Genes: CSRP1, CYP1B1, H2AX, HGF

## hindgut
The caudal portion of the embryonic alimentary canal in vertebrates. (BRENDA Tissue and Enzyme Source Ontology, BTO_0000510)
Genes: FGF10, TP63, WNT5A

## tetradecanoyl
Genes: CCND1, ESR1, MAP2K1, MAP2K2, PGR, PPARG

## t157
Genes: CILK1, PSMD9

## rad3
Genes: ATR, BRCA1, BRCA2, TERC, UPF1

## erb1
Genes: ESR1, ESR2

## catastrophic
Genes: CFH, F5, JAK2, JAM3, POT1, VEGFA

## pi4kii
Genes: CD81, DVL1, PI4K2A

## decarboxylation
Genes: BCKDHB, GCDH, GLS, IDH1, IDH2

## ska1
spindle and kinetochore associated complex subunit 1.  (NCBI Entrez Gene Database, 220134)
Genes: SKA1, SKA2, SKA3

## matuzumab
Genes: EGFR, HRAS

## mk0457
Genes: AURKA, GADD45A, POU2F1

## ectrodactyly
A condition in which middle parts of the hands and/or feet (digits and meta-carpals and -tarsals) are missing giving a cleft appearance. The severity is very variable ranging from slightly hypoplastic 3rd toe/fingers over absent 2nd or 3rd toes/fingers as far as oligo- or monodactyl hands and/or feet. (Human Phenotype Ontology, HP_0100257)
Genes: BHLHA9, CDH3, CKAP4, MSX1, SNX3, TP63

## sarm
Genes: JUN, LMNA, MYD88, SARM1, TICAM1

## sec31
Genes: CSNK2A1, SAR1A, SEC31A

## demethylate
Genes: KDM1A, KDM4C, KDM5B, KDM6A, KDM6B

## e17k
Genes: AKT1, AKT3, PIK3CA, PTEN

## doublecortin
Genes: BDNF, CAMK1, DCX, IGF2, NCAM1

## p2x
Genes: P2RX1, P2RX2, P2RX4, P2RX7, P2RY6, TLR4

## abiraterone
Genes: AR, CYP17A1, ERG, KLK3, TMPRSS2

## p00010
Genes: DRD2, GLC3C


Collection: GeneRIF Biological Term Annotations
